establishment of spindle localization
Gallus gallus, Gene Ontology annotations

The directed movement of the spindle to a specific location in the cell.

Identifier: GO:0051293
Synonyms: establishment of spindle localisation; spindle positioning
Parent terms: is a microtubule cytoskeleton organization; is a establishment of localization in cell; is a spindle localization; is a establishment of organelle localization
Child terms with annotated genes: establishment of mitotic spindle localization (25); establishment of spindle orientation (27); establishment of meiotic spindle localization (6)
Aspect: biological process
Evidence codes: IEA electronic annotation

Genes annotated directly (1):
- DYNC1H1 (dynein cytoplasmic 1 heavy chain 1): involved in, IEA

Further genes annotated to more specific terms (33):
ANKFN1, ANKFN1L, ASPM, CCDC66, CDK5RAP2, CENPA, CLASP2, DCTN1, ENKD1, GJA1, GPSM1, GPSM2, HDAC3, HTT, ITGB1, LLGL1, LLGL2, MAPRE1, MOS, NDC80, NDE1, NDEL1, NSFL1C, NUMA1, NUSAP1,
PAFAH1B1, PKHD1, SKA3, SPDL1, SPIRE1, SPIRE1L, SPIRE2, UBXN2B
